Organism: Caenorhabditis elegans
Source: Alliance of Genome Resources curated wild-type expression

Genes expressed here (1):
- lon-3 (Cuticle collagen lon-3): (Nematoda Life Stage, in situ reporter) PMID:12019225

Structure: H1R.ap
post-embryonic cell of pedigree H1R.ap
Identifier: WBbt:0007150
Parent terms: is a post-embryonic cell
